# Hydrops Fetalis

Organism: Homo sapiens
Source: DisGeNET, all sources
Class: Disease or Syndrome

Score 0.3 or more (19):
- CCBE1 (collagen and calcium binding EGF domains 1)
- HBA1 (hemoglobin subunit alpha 1)
- HBA2 (hemoglobin subunit alpha 2)
- KLF1 (KLF transcription factor 1)
- ATP1A2 (ATPase Na+/K+ transporting subunit alpha 2)
- GUSB (glucuronidase beta)
- TALDO1 (transaldolase 1)
- NEU1 (neuraminidase 1)
- SLC17A5 (solute carrier family 17 member 5)
- FOXC2 (forkhead box C2)
- FLT4 (fms related receptor tyrosine kinase 4)
- SGPL1 (sphingosine-1-phosphate lyase 1)
- ASAH1 (N-acylsphingosine amidohydrolase 1)
- LIPA (lipase A, lysosomal acid type)
- SOS2 (SOS Ras/Rho guanine nucleotide exchange factor 2)
- LZTR1 (leucine zipper like post translational regulator 1)
- NMNAT2 (nicotinamide nucleotide adenylyltransferase 2)
- BICD2 (BICD cargo adaptor 2)
- FOXP3 (forkhead box P3)

Score 0.1 to 0.3 (47):
AHCY, COL2A1, HADHA, RIT1, FAS, FASLG, CASP10, COL11A1, SLC26A2, EPB41, FLNB, GBA1, GBE1, GYPC, HADHB, HRAS, NEK1, PIGA, PKLR, PLD1, PRKAR1A, PRKCD, PTH1R, RYR1, SPTA1,
SPTB, WNT7A, BSND, TRIP11, ADAMTS3, PIEZO1, FIG4, RASGRP1, GRIP1, SOX18, AGGF1, DYNC2I1, VAC14, ALPK3, WDR35, IFT80, FAT4, DYNC2H1, DYNC2I2, NEK9, CDAN1, TAPT1

Score below 0.1, mostly text-mined (26):
- SEA (S13 erythroblastosis (avian) oncogene homolog)
- ABO (ABO, alpha 1-3-N-acetylgalactosaminyltransferase and alpha 1-3-galactosyltransferase)
- CACNA1C (calcium voltage-gated channel subunit alpha1 C)
- CD36 (CD36 molecule (CD36 blood group))
- CD44 (CD44 molecule (IN blood group))
- EPHB4 (EPH receptor B4)
- GPI (glucose-6-phosphate isomerase)
- GRB2 (growth factor receptor bound protein 2)
- GRP (gastrin releasing peptide)
- LHCGR (luteinizing hormone/choriogonadotropin receptor)
- MT-TE (mitochondrially encoded tRNA glutamic acid)
- NPR1 (natriuretic peptide receptor 1)
- PMM2 (phosphomannomutase 2)
- PTPN11 (protein tyrosine phosphatase non-receptor type 11)
- SCN2A (sodium voltage-gated channel alpha subunit 2)
- TTN (titin)
- SHOC2 (SHOC2 leucine rich repeat scaffold protein)
- PEX3 (peroxisomal biogenesis factor 3)
- SEC23B (SEC23 homolog B, COPII component)
- NPC2 (NPC intracellular cholesterol transporter 2)
- RBM38 (RNA binding motif protein 38)
- RARS2 (arginyl-tRNA synthetase 2, mitochondrial)
- KRT90P (keratin 90, pseudogene)
- CANT1 (calcium activated nucleotidase 1)
- GATA5 (GATA binding protein 5)
- UNC13D (unc-13 homolog D)

UMLS: C0020305
